# iron deficiency anemia

Organism: Mus musculus
Source: Rat Genome Database disease ontology annotations
Evidence codes: IAGP association of genotype and phenotype; IEP expression pattern; IMP mutant phenotype; ISO sequence orthology

A microcytic anemia that is characterized by pallor, fatigue, lightheadedness, and weakness and has material basis in low total body iron causing impaired synthesis of red blood cells.

Genes annotated directly (40):
- Gldc (glycine decarboxylase): ISO from ClinVar
- Pla2g6 (phospholipase A2, group VI): ISO from ClinVar PMID:18414213
- F7 (coagulation factor VII): ISO from ClinVar
- Crp (C-reactive protein, pentraxin-related): ISO PMID:19730160
- Slc4a1 (solute carrier family 4 (anion exchanger), member 1): ISO PMID:1317772
- Gpx1 (glutathione peroxidase 1): ISO PMID:7861256 | treatment, ISO PMID:24691014
- Pon1 (paraoxonase 1): ISO PMID:16684543 | treatment, ISO PMID:26926576
- C1qa (complement component 1, q subcomponent, alpha polypeptide): ISO PMID:18723004
- Gsr (glutathione reductase): ISO PMID:25097522
- Cryba1 (crystallin, beta A1): ISO from ClinVar PMID:11006214
- Echs1 (enoyl Coenzyme A hydratase, short chain, 1, mitochondrial): ISO from ClinVar PMID:25741868
- App (amyloid beta precursor protein): ISO PMID:18723004
- Tnf (tumor necrosis factor): ISO PMID:18716131
- Il6 (interleukin 6): ISO PMID:18808386 | treatment, ISO PMID:31524964
- Mb (myoglobin): ISO PMID:956378
- Slc11a2 (solute carrier family 11 (proton-coupled divalent metal ion transporters), member 2): ISO from CTD PMID:17116712; ISO PMID:17116743
- Pten (phosphatase and tensin homolog): ISO from ClinVar PMID:21194675
- Tmprss6 (transmembrane serine protease 6): ISO from CTD PMID:18408718
- Gm25541 (predicted gene, 25541): ISO from ClinVar PMID:25741868
- Trf (transferrin): susceptibility, ISO PMID:11703331
- Unc93b1 (unc-93 homolog B1, TLR signaling regulator): ISO from ClinVar PMID:38780621
- Mpo (myeloperoxidase): ISO from ClinVar PMID:15108282
- Hfe (homeostatic iron regulator): ISO PMID:29194702
- Itga2 (integrin alpha 2): ISO PMID:12225391
- Lrp2 (low density lipoprotein receptor-related protein 2): ISO from ClinVar PMID:24406863
- Col17a1 (collagen, type XVII, alpha 1): ISO from ClinVar PMID:25741868
- Hamp (hepcidin antimicrobial peptide): IMP PMID:17218383; ISO PMID:22457245
- Fn1 (fibronectin 1): ISO PMID:18723004
- Sod1 (superoxide dismutase 1, soluble): ISO from CTD PMID:17057260
- Ireb2 (iron responsive element binding protein 2): ISO PMID:10095770; ISO PMID:18549630
- Cdk13 (cyclin dependent kinase 13): ISO from ClinVar PMID:25741868
- Hp (haptoglobin): ISO PMID:647925
- Atp7a (ATPase, copper transporting, alpha polypeptide): IEP PMID:23776592; ISO PMID:15637178 | severity, IAGP PMID:23776592
- Hcfc1 (host cell factor C1): ISO from ClinVar PMID:28492532
- Kras (Kras proto-oncogene, GTPase): ISO from ClinVar PMID:20147967
- Kat5 (K(lysine) acetyltransferase 5): ISO PMID:18723004
- Gnb2 (guanine nucleotide binding protein (G protein), beta 2): ISO from ClinVar PMID:25741868
- Sox5 (SRY (sex determining region Y)-box 5): ISO from ClinVar PMID:25741868
- Cst3 (cystatin C): ISO PMID:18723004
- Tfrc (transferrin receptor): IMP PMID:26303393; ISO PMID:15104997; ISO from CTD PMID:16733738; 1 more

Identifier: DOID:11758
Synonyms: iron deficiency anemias
Parent terms: is a hypochromic microcytic anemia; is a iron metabolism disease; is a nutritional deficiency disease
